# ZNF107 (zinc finger protein 107)

Organism: Homo sapiens
Source: ChEA3 tissue library, lung
Content: genes co-expressed with the factor in samples of this tissue

Co-expressed genes (300):
ZNF678, ZNF736, ZNF680, ATF7IP, ZNF43, FRYL, RIF1, CEP295, ZNF254, CTD-2245F17.3, LNPEP, ZNF708, ATAD2B, CEP350, RAPGEF6, PHIP, ANKRD36, HELZ, ZNF525, BDP1, SMCHD1, PRR14L, MGA, UBA6, ZNF292,
CNTRL, ZNF91, TUT4, ZNF841, CENPC, SP4, ANKRD36B, ZNF460, ZNF92, XRN1, ZNF407, KMT2C, ZNF451, U2SURP, BPTF, ZNF782, ZNF737, RP11-1023L17.1, ATRX, LTN1, ZNF33A, VCPIP1, ZNF681, SCAF11, SETD2,
EMSY, ZNF141, ATR, ZNF644, ATM, TMEM131L, MTRNR2L1, ZNF808, NIPBL, ZNF441, BRWD1, BNIP3P24, LCOR, RESF1, SETX, SHOC1, MYSM1, LYST, BCLAF1, KNTC1, ZZZ3, AKAP9, TPR, CEP128, ASH1L,
ARFGEF1, ZNF28, AVL9, LATS1, FANCM, ERCC6, ERCC6L2, ZNF559, DENND1B, SMG1P1, ZNF714, DMTF1, SMC5, ANKRD36C, ZMYM2, RP11-157K17.5, PPP1R12A, ANKRD12, AC159540.14, ZNF417, TAS2R64P, KIAA0825, RICTOR, PHF3, LRBA,
CEP97, GCC2, TCERG1, ERBIN, PUS7L, SNX13, RASA2, AC092881.1, TOPBP1, PPP2R5E, EMB, CHD1, ZNF776, ZNF117, CEP192, IKZF2, ZNF93, FBXW7, MYCBP2, CHD7, MTRNR2L12, CCDC66, MDN1, ALMS1, MRE11,
SP3, ZNF675, PRRC2C, SYNRG, ZNF195, BRIP1, DICER1, KMT2A, BAZ2B, ASXL2, ZNF544, USP37, RANBP2, BNIP3P39, BTAF1, KDM5A, BNIP3P42, USP15, VPS13B, CHD6, TMEM209, MIS18BP1, CCSER1, DEPDC5, SPG11,
RSF1, KRIT1, RLIM, RP11-274B21.1, IKZF3, TMED8, RBAK, INPP4B, GVINP1, ANAPC1, PARP8, BCL2, MTR, TBL1XR1, SCAPER, SMG1, SMC4, SMC6, GTPBP10, KIF20B, NCOA2, INO80D, UHMK1, PHF14, DNAH14,
ZKSCAN8, SHPRH, ZNF138, ZBTB37, ANKRD44, BRCA2, SLFN12L, ZNF626, ESCO1, NOTCH2NLA, PFN1P2, DCP2, MON2, ALKBH8, BIRC6, ARID4B, N4BP2, ANGEL2, CHD9, TASOR, RBM12B, KDM6A, CWF19L2, ZNF676, AHCTF1,
PDS5A, TRMT13, MDM4, ZNF845, TMEM14EP, GPR22, TUT7, ZNF814, CLEC2D, ZNF85, CHD8, CEP78, PCNX1, CT45A8, MTRNR2L8, NIN, ARHGAP15, PRPF40A, UBR5, RNF113B, MED13, DHX36, NAA15, TEX15, WDR33,
THOC2, SFT2D2, MTERF1, CREB1, JMJD1C, ELK4, NCBP1, CEP57, CASP8, MTRNR2L11, ITPR2, ZNF800, BRWD3, MATR3, NPAT, SASS6, CPLANE1, EDRF1, KRT18P31, LRRC37A4P, REL, TRA2B, PTPN4, RP11-420A21.1, ZNF81,
ALG10B, NBPF9, TRAPPC8, SIDT1, ZBTB11, ZNF430, RAB3GAP2, ZNF160, SAMD9, ZNF528, UTP20, FCRL5, NOL8, GPR52, FUBP1, ZNF606, BNIP3P22, DOP1A, NUP50, DCAF16, KNL1, ZNF510, COG2, TDRD9, TRAF5,
ZNF732, YTHDC2, CENPE, CNOT2, COA1, WAPL, RP13-492C18.2, LMBR1, SPICE1, MCM9, ARAP2, ZNF480, ZNF880, ZNF702P, PMS1, RC3H1, TDP1, NUP155, CASP8AP2, PTBP3, NSFP1, ZBED6, ZNF236, CT45A9, SCAF8
